negative regulation of clathrin-dependent endocytosis
Gallus gallus, Gene Ontology annotations

Any process that stops, prevents or reduces the frequency, rate or extent of clathrin-mediated endocytosis.

Identifier: GO:1900186
Synonyms: down regulation of clathrin coated pit-dependent endocytosis; down regulation of clathrin-dependent endocytosis; down regulation of clathrin-mediated endocytosis; down-regulation of clathrin coated pit-dependent endocytosis; down-regulation of clathrin-dependent endocytosis; down-regulation of clathrin-mediated endocytosis
Parent terms: is a negative regulation of receptor-mediated endocytosis; is a regulation of clathrin-dependent endocytosis
Regulates: negatively regulates clathrin-dependent endocytosis
Aspect: biological process
Evidence codes: IBA biological aspect of ancestor; IEA electronic annotation

Genes annotated directly (2):
- NEU3 (neuraminidase 3): involved in, IEA
- UNC119 (unc-119 lipid binding chaperone): involved in, IBA; IEA
